Set: GOBP_NEGATIVE_REGULATION_OF_T_CELL_RECEPTOR_SIGNALING_PATHWAY
Species: Homo sapiens
Database: MSigDB 2026.2.Hs, GO biological process
Description: negative regulation of T cell receptor signaling pathway
Exact source: GO:0050860

Members (34):
BTRC, CBL, CBLB, CD160, CD274, CEACAM1, CSK, CTLA4, DGKZ, DUSP22, DUSP3, EZR, FGL1, FYN, GBP1, ITPRIPL1, LAG3, LAPTM5, LGALS3, LILRB4, NCK1, PDCD1, PDCD1LG2, PHPT1, PRNP,
PTPN11, PTPN2, PTPN22, PTPRJ, PVRIG, SH2D1A, SLA2, THY1, UBASH3A
